Organism: Homo sapiens
Source: DSigDB
Evidence: text mining of abstracts

Genes named with it (12):
- APOBEC3B (apolipoprotein B mRNA editing enzyme catalytic subunit 3B): PMID 21700885, 21737457, 23585279, 20587622, 22001110, 20035876
- APOBEC3G (apolipoprotein B mRNA editing enzyme catalytic subunit 3G): PMID 22546055, 21856286, 21737457, 20212048, 24651717, 24651717
- CDCA7L (cell division cycle associated 7 like): PMID 23570983, 20212048, 22155850, 22785206, 22785206, 19647871
- CDKN2A (cyclin dependent kinase inhibitor 2A): PMID 22320884, 21796622, 21796622, 22399596, 21701495
- CDT1 (chromatin licensing and DNA replication factor 1): PMID 22155850, 24332606, 24332606, 20436341, 24344919, 24344919
- DCK (deoxycytidine kinase): PMID 19959816, 20066470, 25101980, 21851843, 22425885, 20043109
- DNMT1 (DNA methyltransferase 1): PMID 20978746, 24908436, 22289496, 22289496, 20809552, 20808780
- INS (insulin): PMID 23178850, 23512809, 20670671, 24425765, 21330336
- SLC28A1 (solute carrier family 28 member 1): PMID 19647871, 19647871, 22622284, 22580602, 20028759
- TK2 (thymidine kinase 2): PMID 20544523, 20544526, 20544526, 22074768, 21491329, 21444706
- TP53 (tumor protein p53): PMID 22052540, 23961875, 24722400, 22320884, 23555615, 21796622
- TSC1 (TSC complex subunit 1): PMID 23758948, 21993522, 22576628, 21584899, 22320884, 23648294

Compound: CDR
